Compound: LORMETAZEPAM
Species: Homo sapiens
Database: Probes & Drugs

Targets (20):
- ADRA2A (adrenoceptor alpha 2A): cellular pActivity 4.8
- CHRM2 (cholinergic receptor muscarinic 2): cellular pActivity 4.77
- GABRA1 (gamma-aminobutyric acid type A receptor subunit alpha1): biochemical pActivity 8.85
- GABRA2 (gamma-aminobutyric acid type A receptor subunit alpha2): positive allosteric modulator
- GABRA3 (gamma-aminobutyric acid type A receptor subunit alpha3): positive allosteric modulator
- GABRA4 (gamma-aminobutyric acid type A receptor subunit alpha4): positive allosteric modulator
- GABRA5 (gamma-aminobutyric acid type A receptor subunit alpha5): positive allosteric modulator
- GABRA6 (gamma-aminobutyric acid type A receptor subunit alpha6): positive allosteric modulator
- GABRB1 (gamma-aminobutyric acid type A receptor subunit beta1): positive allosteric modulator
- GABRB2 (gamma-aminobutyric acid type A receptor subunit beta2): positive allosteric modulator
- GABRB3 (gamma-aminobutyric acid type A receptor subunit beta3): positive allosteric modulator
- GABRD (gamma-aminobutyric acid type A receptor subunit delta): positive allosteric modulator
- GABRE (gamma-aminobutyric acid type A receptor subunit epsilon): positive allosteric modulator
- GABRG1 (gamma-aminobutyric acid type A receptor subunit gamma1): positive allosteric modulator
- GABRG2 (gamma-aminobutyric acid type A receptor subunit gamma2): positive allosteric modulator
- GABRG3 (gamma-aminobutyric acid type A receptor subunit gamma3): positive allosteric modulator
- GABRP (gamma-aminobutyric acid type A receptor subunit pi): positive allosteric modulator
- GABRQ (gamma-aminobutyric acid type A receptor subunit theta): positive allosteric modulator
- OPRK1 (opioid receptor kappa 1): biochemical pActivity 5.09
- PDE4D (phosphodiesterase 4D): biochemical pActivity 5.25
